Organism: Homo sapiens
Source: Harmonizome dataset GeneRIF Biological Term Annotations
Set type: biological term
Association: gene-biological term associations from literature-supported statements describing functions of genes
Measurement: association by literature curation

Genes (266):
STIM1, FGFR2, AGO2, ZSWIM1, LTF, POU5F1, FN1, DHCR24, NF1, MKI67, SLC6A4, ABCG2, MIR10B, SOX9, CFI, GJB2, CPS1, BCAT2, CFH, MAPK8, ICAM1, MAP2K1, ERCC2, NOS3, CXCR4,
HIF1A, FCGR2B, MBL2, RETNLB, CTSE, MAP3K1, ERBB3, SLC12A1, CX3CR1, FBN1, TARDBP, HSF1, FGFR3, IFNL1, BCAT1, CD19, FOSL1, SOD1, HGF, ESR1, PTHLH, BRAF, IL23A, NOS1, JUN,
RETN, NR2E3, PSEN1, MTA1, TF, B2M, FOXE1, MPZ, PPBP, SLCO1B1, PKD2, TNF, MYOC, APOC3, HMGB1, CFLAR, IL1RN, ABCC1, TYMS, CD28, IL17A, TLR4, CYLD, DBH, BAK1,
NR1I2, ETV5, ERBB2, KCNQ1, MECP2, ELANE, FRAS1, CHD7, LOC642355, ATF6, PDPN, DMD, AHRR, NFKB1, MTSS1, INS, PLAU, RDH12, APEX1, AQP3, PDX1, BPGM, CD81, IFNLR1, PCOLCE2,
CD34, ADRB1, ELP1, TGFB1, PRKCI, IL2, TNFSF15, CLEC1B, CDC34, ST14, HRAS, BRCA2, KLKB1, KCNH2, BCL2, ST6GALNAC2, CD44, GJA1, CD38, MFRP, MANF, CFTR, NKX2-5, EIF2B1, AS3MT,
MGMT, SLC25A23, XRCC1, KIR2DL5A, NCR3, FAS, GRM5, VWF, MT1A, DEFA1, TLR2, APP, BRCA1, AKR1B1, BAG1, PROM1, KLK3, SERPINF1, HTATIP2, DPP4, NHERF4, ITGA3, APC, APOA5, NAP1L1,
VCAM1, TACR1, S100P, PAH, TCERG1, WFDC2, SCN1A, RB1, AQP4, TP53, POLN, CDKN2A, EGFR, BAX, PDGFRA, IL3, PGF, GCKR, TNFSF10, NCSTN, CRP, C1GALT1, SEL1L, GRXCR1, TIMP3,
KRT7, ABCB1, HMGA2, MSH2, CLPX, FOXO1, MMP9, CKMT1A, LPL, TWIST1, MYH9, TGFBR2, SCN5A, GNAI1, AKT1, CLPP, LYZ, IFNB1, DDR2, HLA-A, CXCL12, USH2A, TRPV1, ATXN7, BMP2,
VDR, SMTN, AIM2, LALBA, PMP22, CYP51A1, AAAS, HMGA1, GATA1, KMT2A, CYP2B6, GRIP1, AIP, ITGA2B, ATP2A2, ALCAM, MC1R, GADD45B, RIN1, SLC12A2, MAP2K7, APOD, CHRM1, JAK2, ITGB3,
CD36, TERT, UGT1A1, F11, G6PD, KLRF2, RPSA, STAT3, FCGRT, GCK, RET, GANC, DLG1, CYP3A4, COL4A3, KIR3DL1, DCX, ATP2C1, DICER1, AXIN1, ATXN3, ORAI1, ABCC2, TRRAP, CYP1B1,
KSR1, STAT1, IL12B, CAPN3, TP53BP1, PDPK1, ING3, CYP2B7P, AQP1, RPL7, NGFR, MTARC2, SIGMAR1, BIRC2, PSIP1, FPGT

Gene list: nature
